IU1
Homo sapiens, Probes & Drugs

Targets (4):
- TGR: biochemical pActivity 4.35
- USP14 (ubiquitin specific peptidase 14): inhibitor; biochemical pActivity 5.33
- KDM4E (lysine demethylase 4E): biochemical pActivity 4.5
- USP7 (ubiquitin specific peptidase 7): biochemical pActivity 4.91
